Compound: triamterene
Species: Homo sapiens
Database: DSigDB
Evidence: ChEMBL activity

Targets (6):
- CYP1A2 (cytochrome P450 family 1 subfamily A member 2): AC50 5011.87 nM
- GAA (alpha glucosidase): Potency 39810.7 nM
- HIF1A (hypoxia inducible factor 1 subunit alpha): Potency 10000.0 nM
- HSD17B10 (hydroxysteroid 17-beta dehydrogenase 10): Potency 3162.3 nM; Potency 5011.9 nM; Potency 1258.9 nM; Potency 7943.3 nM
- JAK2 (Janus kinase 2): IC50 4613.0 nM
- TP53 (tumor protein p53): Potency 12589.3 nM
